# positive regulation of retinal cell programmed cell death

Organism: Rattus norvegicus
Source: Gene Ontology annotations
Aspect: biological process
Evidence codes: IMP mutant phenotype

Any process that activates or increases the frequency, rate or extent of programmed cell death that occurs in the retina.

Genes annotated directly (1):
- Casp6 (caspase 6): involved in, IMP PMID:12917395

Identifier: GO:0046670
Synonyms: positive regulation of retinal programmed cell death; up regulation of retinal programmed cell death; up-regulation of retinal programmed cell death; upregulation of retinal programmed cell death
Parent terms: is a positive regulation of programmed cell death; is a regulation of retinal cell programmed cell death; is a positive regulation of developmental process
Regulates: positively regulates retinal cell programmed cell death
